spastic tetraplegia, thin corpus callosum, and progressive microcephaly
Xenopus laevis, Alliance of Genome Resources disease annotations

An autosomal recessive intellectual developmental disorder characterized by neonatal or infantile onset of spastic tetraplegia, thin corpus callosum, progressive microcephaly, and severely impaired global development that has material basis in homozygous or compound heterozygous mutation in the SLC1A4 gene on chromosome 2p14.

Identifier: DOID:0070537
Synonyms: SLC1A4-related condition; SPASTIC TETRAPLEGIA-THIN CORPUS CALLOSUM-PROGRESSIVE POSTNATAL MICROCEPHALY SYNDROME; SPATCCM
Parent terms: is a autosomal recessive intellectual developmental disorder; is a microcephaly; is a hereditary spastic paraplegia; is a Agenesis of Corpus Callosum
Evidence codes: IEA electronic annotation

Associated genes (1):
- slc1a4.L (solute carrier family 1 (glutamate/neutral amino acid transporter), member 4 L homeolog): implicated via orthology, IEA based on SLC1A4 (Hsa)
